Detroit 562
Homo sapiens, Enrichr library DepMap WG CRISPR Screens Sanger CellLines 2019

Set type: genes whose CRISPR knockout reduces the fitness of a cancer cell line
Resource: https://depmap.org/

Genes (451):
KLRC2, HIKESHI, HSPA13, EEF2KMT, NDUFB11, WDR7, MAEA, PPIE, MTRF1L, MARS2, UBA5, SNRPA, TTC19, ARPC3, PPIL1, SARS2, VHL, NDUFA3, C3orf36, KIF20A, ARHGEF7, COX8A, ATP5PD, PNKP, UAP1,
EXT2, XRN1, CLASRP, VPS37A, DMRTB1, PGM3, CD3D, PPP2R2A, CHCHD3, HSBP1, NDUFA1, LCMT1, MRPL37, CDRT15L2, DROSHA, TOMM20, TPRKB, MRPL51, MTPAP, RBM18, CTAG1B, YPEL1, ANGPTL5, RFC1, SUZ12,
C16orf90, MPHOSPH8, ZFAND5, COX20, PRP4K, BAP1, PPP4R2, QTRT1, TXNDC9, NDOR1, DPCD, EXOC8, NDUFB2, PFDN5, ESCO1, CFLAR, NDUFB7, LSM14A, PSMG1, PITRM1, TMEM242, RMND1, ICE2, CHST8, DHX35,
ARID2, MRPL45, MRPL41, IDH3A, GTF2H4, GTF3C3, WAC, SSX5, GTF3C5, GFPT1, TRAM1L1, PIGY, PRKRA, ERCC6L, MRPL58, ACIN1, MRPS33, TMEM258, MRPL43, NDUFS1, VTI1B, DNAJC11, IMPDH2, MRPS34, OMP,
SIGLEC11, FDX1, MIX23, OLA1, VDAC3, NHLRC2, VARS2, SHLD2, CTC1, CWF19L2, JUNB, ANXA8L1, MRPL38, NOC4L, PARS2, FECH, FTSJ3, CNOT9, NDUFA13, ARL4A, CHMP1B, GMNN, SUCLA2, LAGE3, NDUFB6,
MRPS18A, DNM1L, CCDC144A, MRPL46, CFL1, EDC4, COX6B1, MIS18BP1, CCZ1B, FBXO42, PIGC, ZNF574, MRPS35, PSMG2, PDSS1, GPR61, TIPRL, ESCO2, CDIPT, FZR1, NDUFS8, MMP8, ISCA2, MYH9, POLRMT,
NBAS, MRPS25, GOLGA8M, GLRX5, APIP, ASCC3, TRIM48, FASN, RPN2, SNX15, CRIPTO, NXT1, SCG5, VRK1, RHOA, PLA2G10, NDUFA5, MRGBP, DNAJA1, GJB2, HSP90B1, EAPP, TFAM, NELFA, METTL17,
COA5, FDPS, RAB34, NDUFA9, SCAP, ACACA, GOT2, PIK3CA, EIF3H, YIPF3, COX7C, SCAF11, CHMP5, MBTPS1, PFDN1, AIFM1, PPP1R15B, TBP, PPP1CA, COX5A, ARFRP1, RAP1B, EMC1, CTPS1, SLC25A5,
SRP72, RAB1B, BTF3, SYT15, GEMIN2, BUD13, NDUFC2, PTPA, HGS, UBA6, DPAGT1, GAPDH, ANKRD36, ARHGAP11B, NT5DC2, TMEM230, EFR3A, CRLS1, RFK, POLR1E, OTUD5, MAPRE1, HIGD2A, MRPL16, INTS10,
KRABD4, ACLY, AK2, H2AC12, PPAT, PRADC1, MRPL28, UBE2D4, AMD1, PAXBP1, NDUFB1, ATP5PF, STN1, SMS, H2BC12, WBP1, MED26, ATP5F1C, CCNC, BIRC6, CCDC12, VPS45, EAF1, GOLT1B, NOP53,
H2AB1, TBCC, EXOC2, CIRSR, BLM, RNF4, RANBP2, KRTAP12-4, FAM133B, NOP9, MED12, NDUFAF3, EMC7, C6orf89, HNRNPM, DOCK5, BIRC3, LIAS, MRPL18, KRTAP5-5, SDHB, IFNL2, BNIP3, EXTL3, GTF2H2,
UBE2S, KRTAP19-6, PYURF, HEPN1, POLR2M, MTFMT, CNOT1, RPL36AL, NDUFS3, CWC25, EMC3, UPK3BL1, CSDE1, NDUFC1, ITIH3, PQBP1, CDK12, RNF103-CHMP3, ORC5, MRPS18C, DLST, VPS13D, MCPH1, PGK1, CNOT4,
RTEL1, ANP32B, USP8, USP7, MED29, PDCL2, CCNB1, PAF1, ORC3, ETFRF1, COQ4, RAB6A, TEN1, ALG5, USP36, ING3, SUPT4H1, DEFB103B, ADAR, RGPD2, FRG2C, NDUFA6, STAMBP, POTED, UQCRC2,
ALG13, RMI1, NOC3L, VBP1, POTEG, CCAR1, RPAIN, PARL, NDUFA8, FOSL1, MBTPS2, ATP5PO, SLC25A38, MRPS6, NOP2, SHLD1, MVD, TFB2M, FBLIM1, STX4, METAP2, SSBP1, TVP23C-CDRT4, PSMC5, RAD9A,
YARS2, RSPH10B2, MRPL54, BRD2, FAM25A, UBE2H, TBL1XR1, STXBP3, ACTR3, KPNA4, PNISR, PAICS, YIPF6, ATP23, TNPO1, TUBG2, TRAIP, PPP2CA, TBC1D28, CTDNEP1, SCO2, WDR26, ILK, AK4, RIC1,
MRPL10, UQCRQ, PFDN4, RALBP1, TRIM37, CSTA, NDUFS2, MRPL4, TUBA3D, CAD, UBA3, XRCC3, VOPP1, DDX19A, RWDD4, ZNF705D, PDCD2, KRTCAP2, COX6A1, LIMS1, DCP2, SVBP, ATP5PB, TIMM17A, WNK1,
NOSIP, TRPM7, FEN1, ARHGAP11A, ALG10B, LIG1, GABPB1, UROD, ARF1, NDUFA11, UQCR10, SOD2, RPUSD4, SDHD, BRD7, RPS19BP1, REV3L, KRTAP5-8, MCTS1, TFDP1, NSMCE2, DNAAF10, PTMA, NDUFS5, RBSN,
LIMS4, NRBF2, BRD8, ABHD17A, UQCRC1, NDUFS7, CEACAM8, NDUFB4, CEP192, NDUFAB1, AP1S2, EIF4G2, METAP1, SCGB1C1, RTN4IP1, SCYL1, NDUFB8, ATP5F1B, YEATS4, CCNL1, YPEL5, UFC1, ISCA1, CFAP20, FOXM1,
ANLN
